Organism: Homo sapiens
Source: Enrichr library UK Biobank GWAS v1
Set type: genes mapped to variants associated with a trait
Resource: https://www.ukbiobank.ac.uk/tag/gwas/

Genes (25):
CBX8 TNRC6B SMG6 GALNT1 XKR6 CKS2 SLC39A10 ERC2 STAU1 NMUR2 LSAMP BCL11A ADAMTSL3 NXPH2 RPL10L TAFA1 POU5F2 SP9 NUDT12 GABRB1 GPD2 RASGRF2 SDK1 FOXO6 GABRA1

Gene list: Length of mobile phone use 1110
